Organism: Homo sapiens
Source: Orphanet rare diseases and associated genes

Associated genes (1):
- CTSA (cathepsin A): disease-causing germline mutation(s), PMID:31177426

Disease: CARASAL
A rare genetic cerebral small vessel disease characterized by an adult-onset primary microangiopathy with severe atherosclerosis of arterioles and secondary leukoencephalopathy. Patients may present with migraine, transient ischemic attacks, stroke with central facial palsy, cognitive dysfunction with impaired concentration, dementia, depression, movement disorder, vertigo, dysphagia, dysarthria, sicca syndrome, impaired REM sleep, and therapy-resistant hypertension, among others. Brain MRI typically shows a leukoencephalopathy that is disproportionately severe and extensive compared to the clinical disease.
Identifier: ORPHA:575553
Parent terms: is a Rare cerebrovascular dementia; is a Genetic cerebral small vessel disease
